# regulation of protein polymerization

Organism: Homo sapiens
Source: Harmonizome dataset GO Biological Process Annotations 2025
Set type: biological process
Association: gene-biological process associations from curated gene annotations
Measurement: association by literature curation

Any process that modulates the frequency, rate or extent of the process of creating protein polymers. (Gene Ontology, GO_0032271)

Genes (35):
ABITRAM, ABL1, ARHGAP18, ARHGAP28, ARHGAP40, ARHGEF7, ARL2, CAMSAP1, CAMSAP2, CAMSAP3, CLASP2, COTL1, DAAM2, ESAM, FCHSD1, FCHSD2, GBA2, HAX1, HCLS1, HSP90AA1, KIF21A, LATS1, MAPRE3, MAPT, METAP2,
PFN1, PFN2, PFN3, PLEKHG2, PRUNE1, SYNGAP1, TPPP, TPPP2, TPPP3, TTBK1

Link: http://amigo.geneontology.org/amigo/term/GO:0032271
